PINDOLOL
Homo sapiens, Probes & Drugs

Targets (28):
- NFO: biochemical pActivity 4.85
- HTR2B (5-hydroxytryptamine receptor 2B): agonist, antagonist; biochemical pActivity 5.7
- SLC6A3 (solute carrier family 6 member 3): biochemical pActivity 4.76
- TP53 (tumor protein p53): biochemical pActivity 4.6
- ADRB3 (adrenoceptor beta 3): agonist, partial agonist; biochemical pActivity 7.1; cellular pActivity 7.06
- DRD3 (dopamine receptor D3): biochemical pActivity 6.0
- HTR1F (5-hydroxytryptamine receptor 1F): biochemical pActivity 7.0
- HTR1D (5-hydroxytryptamine receptor 1D): biochemical pActivity 7.0
- OPRK1 (opioid receptor kappa 1): biochemical pActivity 5.5
- GLA (galactosidase alpha): biochemical pActivity 5.0
- ADRB2 (adrenoceptor beta 2): partial agonist, antagonist; biochemical pActivity 9.4; cellular pActivity 9.26
- HTR2C (5-hydroxytryptamine receptor 2C): biochemical pActivity 4.53
- HTR1A (5-hydroxytryptamine receptor 1A): biochemical pActivity 7.0
- ALOX15 (arachidonate 15-lipoxygenase): biochemical pActivity 4.4
- HTR1B (5-hydroxytryptamine receptor 1B): biochemical pActivity 7.0
- HTR5A (5-hydroxytryptamine receptor 5A): biochemical pActivity 5.15
- ADRA1A (adrenoceptor alpha 1A): biochemical pActivity 5.41
- HTR7 (5-hydroxytryptamine receptor 7): biochemical pActivity 6.13
- CHRM1 (cholinergic receptor muscarinic 1): biochemical pActivity 7.5
- ADRB1 (adrenoceptor beta 1): partial agonist, antagonist; biochemical pActivity 9.3; cellular pActivity 8.83; drug target
- NFKB1 (nuclear factor kappa B subunit 1): biochemical pActivity 5.3
- LMNA (lamin A/C): biochemical pActivity 6.05
- HTR5BP (5-hydroxytryptamine receptor 5B, pseudogene): biochemical pActivity 6.0
- HTR2A (5-hydroxytryptamine receptor 2A): agonist, antagonist; biochemical pActivity 5.0
- TMEM97 (transmembrane protein 97): biochemical pActivity 5.48
- DRD4 (dopamine receptor D4): biochemical pActivity 5.78
- CYP3A4 (cytochrome P450 family 3 subfamily A member 4): biochemical pActivity 6.5
- PTPN11 (protein tyrosine phosphatase non-receptor type 11): biochemical pActivity 5.3
